Histoplasma capsulatum H143: curated Gene Ontology annotations
Source: UniProt-GOA
Evidence codes: ISS sequence or structural similarity

endoplasmic reticulum membrane (cellular component, GO:0005789)
- SEC11 (Signal peptidase complex catalytic subunit SEC11): located in, ISS

extracellular region (cellular component, GO:0005576)
- ECM14 (Inactive metallocarboxypeptidase ECM14): located in, ISS

vacuolar membrane (cellular component, GO:0005774)
- HCDG_00617 (Vacuolar membrane protease): located in, ISS

vacuole (cellular component, GO:0005773)
- ECM14: located in, ISS

metallocarboxypeptidase activity (molecular function, GO:0004181)
- ECM14: NOT enables, ISS

signal peptidase activity (molecular function, GO:0009003)
- SEC11: enables, ISS
